Organism: Caenorhabditis elegans
Source: Gene Ontology annotations
Aspect: molecular function
Evidence codes: IEA electronic annotation

Genes annotated directly (3):
- hphd-1 (Hydroxyacid-oxoacid transhydrogenase, mitochondrial): enables, IEA
- gspd-1 (Glucose-6-phosphate 1-dehydrogenase): enables, IEA
- chdh-1 (Glucose-methanol-choline oxidoreductase N-terminal domain-containing protein): enables, IEA

Further genes annotated to more specific terms (77):
- adh-1 (Alcohol dehydrogenase 1)
- adh-5 (Alcohol dehydrogenase class-3)
- ard-1 (3-hydroxyacyl-CoA dehydrogenase;3-hydroxyacyl-CoA dehydrogenase type-2)
- B0250.5 (putative 3-hydroxyisobutyrate dehydrogenase, mitochondrial)
- B0272.3 (putative 3-hydroxyacyl-CoA dehydrogenase B0272.3)
- C01G5.5 (NADP-dependent oxidoreductase domain-containing protein)
- C07D8.6 (NADP-dependent oxidoreductase domain-containing protein)
- C32D5.12 (3-beta hydroxysteroid dehydrogenase/isomerase domain-containing protein)
- C35D10.6 (NADP-dependent oxidoreductase domain-containing protein)
- C56G3.2 (NADP-dependent oxidoreductase domain-containing protein)
- ctbp-1 (C-terminal-binding protein 1)
- D2063.1 (alcohol dehydrogenase)
- dhgd-1 (D-2-hydroxyglutarate dehydrogenase, mitochondrial)
- dhrs-4 (Dehydrogenase/reductase SDR family member 4)
- dhs-11 ((3R)-3-hydroxyacyl-CoA dehydrogenase;Estradiol 17-beta-dehydrogenase 8-like)
- dhs-13 (DeHydrogenases, Short chain)
- dhs-16 (3beta-hydroxysteroid dehydrogenase dhs-16)
- dhs-19 (DeHydrogenases, Short chain)
- dhs-21 (L-xylulose reductase)
- dhs-25 ((3R)-3-hydroxyacyl-CoA dehydrogenase)
- dhs-28 (Ketoreductase domain-containing protein)
- dhs-29 (NADP-retinol dehydrogenase)
- dhs-3 (Protein dhs-3)
- dhs-4 (Short-chain dehydrogenase/reductase 3)
- dhs-5 (putative oxidoreductase dhs-5)
- ech-1.1 (Trifunctional enzyme subunit alpha, mitochondrial)
- ech-1.2 (Trifunctional enzyme subunit alpha, mitochondrial)
- ech-8 (Enoyl-CoA Hydratase)
- ech-9 (Enoyl-CoA Hydratase)
- exc-15 (NADP-dependent oxidoreductase domain-containing protein)
- F08F3.4 (L-threonine 3-dehydrogenase, mitochondrial)
- F13D11.4 (NAD-dependent epimerase/dehydratase domain-containing protein)
- F32D8.12 (D-lactate dehydrogenase (cytochrome))
- F41E6.5 (FMN hydroxy acid dehydrogenase domain-containing protein)
- F53F1.2 (NADP-dependent oxidoreductase domain-containing protein)
- F53F1.3 (NADP-dependent oxidoreductase domain-containing protein)
- F54C8.1 (putative 3-hydroxyacyl-CoA dehydrogenase F54C8.1)
- fasn-1 (Fatty acid synthase)
- ger-1 (GDP-L-fucose synthase)
- gpdh-1 (Glycerol-3-phosphate dehydrogenase)
- gpdh-2 (Glycerol-3-phosphate dehydrogenase;putative glycerol-3-phosphate dehydrogenase 2)
- gpdh-3 (putative glycerol-3-phosphate dehydrogenase, mitochondrial)
- hacd-1 (3-hydroxyacyl-CoA dehydrogenase)
- hmgr-1 (3-hydroxy-3-methylglutaryl coenzyme A reductase)
- hsd-1 (3beta-hydroxysteroid dehydrogenase/Delta(5)-Delta(4) isomerase 1)
- hsd-2 (3-beta hydroxysteroid dehydrogenase/isomerase domain-containing protein)
- hsd-3 (3-beta hydroxysteroid dehydrogenase/isomerase domain-containing protein)
- idh-1 (Isocitrate dehydrogenase)
- idh-2 (Isocitrate dehydrogenase)
- idha-1 (putative isocitrate dehydrogenase)
- idhb-1 (putative isocitrate dehydrogenase)
- idhg-1 (Isocitrate dehydrogenase)
- idhg-2 (Isocitrate dehydrogenase)
- K07C5.2 (NADP-dependent oxidoreductase domain-containing protein)
- ldh-1 (L-lactate dehydrogenase)
- let-767 (Very-long-chain 3-oxooacyl-coA reductase let-767)
- lhgd-1 (L-2-hydroxyglutarate dehydrogenase, mitochondrial)
- maoc-1 (MaoC-like domain-containing protein)
- mdh-1 (Malate dehydrogenase, cytoplasmic)
- mdh-2 (Malate dehydrogenase, mitochondrial)
- mec-14 (NADP-dependent oxidoreductase domain-containing protein)
- men-1 (Malic enzyme)
- phdh-1 (D-3-phosphoglycerate dehydrogenase)
- R04B5.5 (Sorbitol dehydrogenase)
- R04B5.6 (Sorbitol dehydrogenase)
- sodh-2 (Alcohol dehydrogenase 2)
- sqv-4 (UDP-glucose 6-dehydrogenase)
- T22D1.3 (CBS domain-containing protein;Inosine-5'-monophosphate dehydrogenase)
- T25B9.9 (6-phosphogluconate dehydrogenase, decarboxylating)
- Y37E11AM.3 (3-dehydrosphinganine reductase;3-ketodihydrosphingosine reductase)
- Y39G8B.1 (NADP-dependent oxidoreductase domain-containing protein)
- Y39G8B.2 (NADP-dependent oxidoreductase domain-containing protein)
- Y50E8A.6 (Glycerol-3-phosphate dehydrogenase)
- Y71F9B.9 (3-hydroxyacyl-CoA dehydrogenase)
- ZC443.1 (NADP-dependent oxidoreductase domain-containing protein)
- ZK1290.5 (putative oxidoreductase ZK1290.5)
- ZK829.7 (Enoyl reductase (ER) domain-containing protein)

GO term: oxidoreductase activity, acting on CH-OH group of donors
Catalysis of an oxidation-reduction (redox) reaction in which a CH-OH group act as a hydrogen or electron donor and reduces a hydrogen or electron acceptor.
Identifier: GO:0016614
Parent terms: is a oxidoreductase activity
Child terms with annotated genes: lactate dehydrogenase activity (2); malate dehydrogenase activity (3); oxidoreductase activity, acting on the CH-OH group of donors, NAD or NADP as acceptor (74); oxidoreductase activity, acting on the CH-OH group of donors, cytochrome as acceptor (1); oxidoreductase activity, acting on the CH-OH group of donors, oxygen as acceptor (1); oxidoreductase activity, acting on the CH-OH group of donors, quinone or similar compound as acceptor (4); (2R)-oxo-acid reductase activity (1); (S)-2-hydroxyglutarate dehydrogenase activity (1); hydroxyacid-oxoacid transhydrogenase activity (1); (R)-2-hydroxyglutarate dehydrogenase activity (1)
